Organism: Homo sapiens
Source: miEAA, GO Annotations indirect mature

microRNAs (149):
- hsa-miR-154-3p
- hsa-miR-200c-3p
- hsa-miR-4776-5p
- hsa-miR-3665
- hsa-miR-4675
- hsa-miR-6856-5p
- hsa-miR-26a-5p
- hsa-miR-5585-3p
- hsa-miR-339-5p
- hsa-miR-190a-3p
- hsa-miR-30a-5p
- hsa-miR-92a-3p
- hsa-miR-5699-5p
- hsa-miR-412-3p
- hsa-miR-2392
- hsa-miR-335-5p
- hsa-miR-5739
- hsa-miR-526b-5p
- hsa-miR-374a-5p
- hsa-miR-7154-3p
- hsa-miR-765
- hsa-miR-578
- hsa-miR-5047
- hsa-miR-3911
- hsa-miR-4635
- hsa-miR-940
- hsa-miR-4741
- hsa-miR-4433b-3p
- hsa-miR-4656
- hsa-miR-5011-5p
- hsa-miR-4468
- hsa-let-7c-3p
- hsa-miR-1827
- hsa-miR-4736
- hsa-miR-6814-5p
- hsa-miR-5091
- hsa-miR-7106-5p
- hsa-miR-4251
- hsa-miR-6083
- hsa-miR-107
- hsa-miR-762
- hsa-miR-3136-5p
- hsa-miR-4492
- hsa-miR-183-3p
- hsa-miR-5187-3p
- hsa-miR-6842-5p
- hsa-miR-548ah-5p
- hsa-miR-4762-3p
- hsa-miR-6507-3p
- hsa-miR-6847-5p
- hsa-miR-29c-3p
- hsa-miR-6894-5p
- hsa-miR-6758-5p
- hsa-miR-605-5p
- hsa-miR-4306
- hsa-miR-4644
- hsa-miR-26b-5p
- hsa-miR-3620-5p
- hsa-miR-4498
- hsa-miR-215-5p
- hsa-miR-4533
- hsa-miR-29b-3p
- hsa-miR-16-5p
- hsa-miR-3605-5p
- hsa-miR-5008-5p
- hsa-miR-2467-3p
- hsa-miR-1277-5p
- hsa-miR-4425
- hsa-miR-3924
- hsa-miR-6515-5p
- hsa-miR-1587
- hsa-miR-33a-3p
- hsa-miR-5196-5p
- hsa-miR-5001-5p
- hsa-miR-516a-3p
- hsa-miR-4439
- hsa-miR-1184
- hsa-miR-6513-5p
- hsa-miR-210-3p
- hsa-miR-516b-3p
- hsa-miR-6829-5p
- hsa-miR-3150b-3p
- hsa-miR-4307
- hsa-miR-185-5p
- hsa-miR-503-5p
- hsa-miR-363-5p
- hsa-miR-3913-5p
- hsa-miR-4800-5p
- hsa-miR-4747-5p
- hsa-miR-1249-5p
- hsa-miR-4455
- hsa-miR-6747-5p
- hsa-miR-4324
- hsa-miR-624-3p
- hsa-miR-21-5p
- hsa-miR-943
- hsa-miR-324-5p
- hsa-miR-155-5p
- hsa-miR-3122
- hsa-miR-4427
- hsa-miR-4680-3p
- hsa-miR-3609
- hsa-miR-4286
- hsa-miR-4452
- hsa-miR-1253
- hsa-miR-6752-5p
- hsa-miR-2278
- hsa-miR-7110-5p
- hsa-miR-6808-5p
- hsa-miR-133a-3p
- hsa-miR-7847-3p
- hsa-miR-193b-3p
- hsa-miR-6804-5p
- hsa-miR-5580-3p
- hsa-miR-4257
- hsa-miR-3147
- hsa-miR-4779
- hsa-miR-7162-5p
- hsa-miR-25-3p
- hsa-miR-450a-1-3p
- hsa-miR-7114-5p
- hsa-miR-4524a-3p
- hsa-miR-4784
- hsa-miR-4660
- hsa-miR-487b-3p
- hsa-miR-100-5p
- hsa-miR-186-5p
- hsa-miR-6797-5p
- hsa-miR-4786-3p
- hsa-miR-6825-5p
- hsa-miR-129-5p
- hsa-miR-6770-5p
- hsa-miR-1301-3p
- hsa-miR-3619-3p
- hsa-miR-5192
- hsa-miR-29b-1-5p
- hsa-miR-218-5p
- hsa-miR-192-5p
- hsa-miR-6893-5p
- hsa-miR-154-5p
- hsa-miR-6880-5p
- hsa-miR-887-5p
- hsa-miR-874-5p
- hsa-miR-3942-3p
- hsa-miR-766-5p
- hsa-miR-3978
- hsa-miR-143-3p
- hsa-miR-6745
- hsa-miR-124-3p

microRNA set: embryonic skeletal system development (GO:0048706)
